PMC6873406 F10
Homo sapiens, Enrichr library PFOCR Pathways 2023

Study: PMC6873406
Set type: genes read from a pathway figure of a published paper
Resource: https://pfocr.wikipathways.org/

Genes (10):
- PTEN (phosphatase and tensin homolog)
- STAT3 (signal transducer and activator of transcription 3)
- GRB2 (growth factor receptor bound protein 2)
- RASSF1 (Ras association domain family member 1)
- CCND1 (cyclin D1)
- JAK3 (Janus kinase 3)
- KRAS (KRas proto-oncogene, GTPase)
- BAD (BCL2 associated agonist of cell death)
- EGFR (epidermal growth factor receptor)
- ERBB2 (erb-b2 receptor tyrosine kinase 2)
